# ALYREF (Aly/REF export factor)

Organism: Homo sapiens
Source: TransmiR v3, ChIP-seq

Level 1: binding at a predicted promoter (3):
- hsa-mir-10396a
- hsa-mir-12136
- hsa-mir-3648-2
